Relations of Homo sapiens KHDRBS2 in MSigDB transcription factor motif sets, through Pathway Commons

KHDRBS2 has its expression controlled by LEF1; RORA; TCF3; ZEB1.